Phenotype: increased H3-K56 acetylation during vegetative growth
Species: Schizosaccharomyces pombe
Database: PomBase single-locus phenotype annotations
Description: A cellular process phenotype observed in the vegetative growth phase of the life cycle in which acetylation of lysine at position 56 of histone H3 occurs to a higher extent than normal.
Identifier: FYPO:0008270
Parent terms: is a increased histone acetylation during vegetative growth
Child terms with annotated genes: increased histone H3-K56 acetylation at centromere outer repeat during vegetative growth (3)

Genes whose perturbation gives this phenotype (1):
- hst4 (histone deacetylase, Sirtuin family, NAD-dependent Hst4): hst4delta (deletion, Western blot assay) PMID:20299449

Further genes annotated to more specific terms (3):
- clr3 (class 2 histone deacetylase Clr3)
- spt6 (transcription elongation factor Spt6)
- clr4 (histone lysine H3-K9 methyltransferase (Suv39) Clr4)
